# vertebral anomalies and variable endocrine and T-cell dysfunction

Organism: Drosophila melanogaster
Source: Alliance of Genome Resources disease annotations
Evidence codes: IEA electronic annotation

A syndrome that has material basis in heterozygous mutation in the TBX2 gene on chromosome 17q23 and is characterized by craniofacial dysmorphisms, cardiac anomalies, skeletal malformations, immune deficiency, endocrine abnormalities and developmental impairments.

Associated genes (1):
- bi (bifid): implicated via orthology, IEA based on TBX2 (Hsa)

Identifier: DOID:0070345
Synonyms: heterozygotes for TBX2 variants; VETD
Parent terms: is a autosomal dominant disease; is a syndrome; is a Multiple Abnormalities
